Organism: Homo sapiens
Source: Probes & Drugs

Targets (10):
- CXCR1 (C-X-C motif chemokine receptor 1): biochemical pActivity 7.3
- FBXO3 (F-box protein 3): biochemical pActivity 4.6
- RORC (RAR related orphan receptor C): biochemical pActivity 4.5
- PTGS2 (prostaglandin-endoperoxide synthase 2): antagonist; biochemical pActivity 7.57; cellular pActivity 6.64
- RECQL (RecQ like helicase): biochemical pActivity 4.5
- MAPT (microtubule associated protein tau): biochemical pActivity 4.8
- PTGS1 (prostaglandin-endoperoxide synthase 1): antagonist; biochemical pActivity 8.43; cellular pActivity 8.35
- AMPC: biochemical pActivity 4.15
- CXCR2 (C-X-C motif chemokine receptor 2): biochemical pActivity 7.3
- SMN1 (survival of motor neuron 1, telomeric): biochemical pActivity 4.45

Compound: DEXKETOPROFEN
